Organism: Homo sapiens
Source: Enrichr library PFOCR Pathways 2023
Set type: genes read from a pathway figure of a published paper
Resource: https://pfocr.wikipathways.org/

Genes (10):
- C5 (complement C5)
- EGR1 (early growth response 1)
- IRAK1 (interleukin 1 receptor associated kinase 1)
- IRF3 (interferon regulatory factor 3)
- MYD88 (MYD88 innate immune signal transduction adaptor)
- TBK1 (TANK binding kinase 1)
- TCN1 (transcobalamin 1)
- TIRAP (TIR domain containing adaptor protein)
- TLR4 (toll like receptor 4)
- TRAF6 (TNF receptor associated factor 6)

Gene list: PMC5677537 F1
Study: PMC5677537
